# TTC37

Organism: Homo sapiens
Source: Enrichr library huMAP
Set type: proteins that physically interact with the named protein or belong to its complex
Resource: http://proteincomplexes.org/

Genes (12):
- RPL11 (ribosomal protein L11)
- SND1 (staphylococcal nuclease and tudor domain containing 1)
- NPM3 (nucleophosmin/nucleoplasmin 3)
- RPS5 (ribosomal protein S5)
- ZNF622 (zinc finger protein 622)
- DDX47 (DEAD-box helicase 47)
- MPG (N-methylpurine DNA glycosylase)
- SKIC2 (SKI2 subunit of superkiller complex)
- RPL7 (ribosomal protein L7)
- RPS25 (ribosomal protein S25)
- RPS18 (ribosomal protein S18)
- RPL24 (ribosomal protein L24)
